Organism: Homo sapiens
Source: Enrichr library Virus-Host PPI P-HIPSTer 2020
Set type: human proteins that interact, or are predicted to interact, with a virus or viral protein
Resource: http://phipster.org/

Genes (55):
AP2A1, APP, ARHGEF4, ATM, B2M, BAG3, BRCA1, CD8A, CDK2, CSNK2A1, CTNNB1, EGFR, EP300, ERBB2, ERBB3, EZR, FLNA, FN1, GRB2, GRK2, HLA-A, IGSF8, ITGA4, KIR3DS1, LGALS1,
LILRB1, LILRB2, MSN, NFKB1, NPM1, PFAS, PIK3R1, PSMB6, RELA, SFN, SQSTM1, SRC, STAT1, STAT3, SUMO1, SUMO2, TARS1, TERF1, TERF2, THBS1, TRIM21, UBC, UBD, VCAM1, YWHAB,
YWHAE, YWHAG, YWHAH, YWHAQ, YWHAZ

Gene list: Norovirus Hu/Norwalk/10386/2010/VNM capsid protein VP1 (gene: VP1)
